# regulation of RNA splicing

Organism: Arabidopsis thaliana
Source: Gene Ontology annotations
Aspect: biological process
Evidence codes: IBA biological aspect of ancestor; IDA direct assay; IMP mutant phenotype

Any process that modulates the frequency, rate or extent of RNA splicing, the process of removing sections of the primary RNA transcript to remove sequences not present in the mature form of the RNA and joining the remaining sections to form the mature form of the RNA.

Genes annotated directly (16):
- AT1G21580 (Zinc finger C-x8-C-x5-C-x3-H type family protein): acts upstream of or within, IMP PMID:26828932
- SUA (suppressor of abi3-5): involved in, IMP PMID:20525852; IMP PMID:25267732
- DRT111 (D111/G-patch domain-containing protein): involved in, IMP PMID:25267732; IMP PMID:28760995; IMP PMID:32123040; IMP PMID:36282917
- PTB1 (polypyrimidine tract-binding protein 1): acts upstream of or within, IDA PMID:20735772 | involved in, IBA
- SR45a (RNA-binding (RRM/RBD/RNP motifs) family protein): acts upstream of or within, IMP PMID:21862516
- AME3 (Protein kinase superfamily protein): involved in, IBA
- FC2: involved in, IBA
- AT1G26370 (RNA helicase family protein): involved in, IMP PMID:23771891
- MOS14 (ARM repeat superfamily protein): acts upstream of or within, IMP PMID:21738492
- PTB2 (polypyrimidine tract-binding protein 2): acts upstream of or within, IDA PMID:20735772 | involved in, IBA
- RRC1 (RNA recognition motif (RRM)-containing protein): involved in, IMP PMID:36282917
- FC1: involved in, IBA
- AT4G31200 (SWAP (Suppressor-of-White-APricot)/surp RNA-binding domain-containing protein): involved in, IDA PMID:36282917; IMP PMID:36282917
- AT4G02840 (Small nuclear ribonucleoprotein family protein): involved in, IMP PMID:26842463
- PTB3 (polypyrimidine tract-binding protein 3): acts upstream of or within, IDA PMID:20735772 | involved in, IBA
- AT2G18740 (Small nuclear ribonucleoprotein family protein): acts upstream of or within, IMP PMID:29988152

Further genes annotated to more specific terms (41):
- RS41 (RNA-binding (RRM/RBD/RNP motifs) family protein)
- SC35 (serine/arginine-rich splicing factor-like protein, putative)
- RSZ22a (RNA recognition motif and CCHC-type zinc finger domains containing protein)
- AtRZ-1c (RNA-binding (RRM/RBD/RNP motifs) family protein with retrovirus zinc finger-like domain-containing protein)
- SE (C2H2 zinc-finger protein SERRATE (SE))
- SCL30 (SC35-like splicing factor 30)
- SCL33 (SC35-like splicing factor 33)
- AT4G11970 (YTH family protein)
- AT5G56140 (RNA-binding KH domain-containing protein)
- AT5G05430 (RNA-binding protein)
- SR30 (SERINE-ARGININE PROTEIN 30)
- AT4G26480 (RNA-binding KH domain-containing protein)
- GRP20 (glycine-rich protein 20)
- RS31 (RNA-binding (RRM/RBD/RNP motifs) family protein)
- RS2Z32 (RNA-binding (RRM/RBD/RNP motifs) family protein with retrovirus zinc finger-like domain-containing protein)
- AT2G27285 (nuclear speckle splicing regulatory-like protein (DUF2040))
- SIC (hydroxyproline-rich glycoprotein family protein)
- AT2G38610 (RNA-binding KH domain-containing protein)
- RSZ22 (serine/arginine-rich 22)
- AT5G05720 (RNA-binding (RRM/RBD/RNP motifs) family protein)
- RS2Z33 (arginine/serine-rich zinc knuckle-containing protein 33)
- AT1G60200 (splicing factor PWI domain-containing protein / RNA recognition motif (RRM)-containing protein)
- RS31a (RNA-binding (RRM/RBD/RNP motifs) family protein)
- AT3G08620 (RNA-binding KH domain-containing protein)
- EMB3011 (RNA helicase family protein)
- SCL30A (SC35-like splicing factor 30A)
- SR34b (RNA-binding (RRM/RBD/RNP motifs) family protein)
- AT4G21660 (proline-rich spliceosome-associated (PSP) family protein)
- AT1G55928 (nuclear speckle splicing regulatory-like protein (DUF2040))
- AtRZ-1b (RNA-binding (RRM/RBD/RNP motifs) family protein with retrovirus zinc finger-like domain-containing protein)
- SR45 (arginine/serine-rich 45)
- FIP37 (FKBP12 interacting protein 37)
- AT1G09660 (RNA-binding KH domain-containing protein)
- RS40 (arginine/serine-rich splicing factor 35)
- AT3G09160 (RNA-binding (RRM/RBD/RNP motifs) family protein)
- CPSF30 (cleavage and polyadenylation specificity factor 30)
- SCL28 (SC35-like splicing factor 28)
- SR34 (RNA-binding (RRM/RBD/RNP motifs) family protein)
- RSZ21 (RS-containing zinc finger protein 21)
- AT2G27280 (coiled-coil protein (DUF2040))
- SR34a (SER/ARG-rich protein 34A)

Identifier: GO:0043484
Parent terms: is a regulation of gene expression; is a regulation of primary metabolic process
Regulates: regulates RNA splicing
Child terms with annotated genes: positive regulation of RNA splicing (3); regulation of mRNA splicing, via spliceosome (42)
